Organism: Homo sapiens
Source: ChEA3 tissue library, fibroblast
Content: genes co-expressed with the factor in samples of this tissue

Co-expressed genes (300):
CTD-2325A15.3, THUMPD3P1, RP6-127F18.2, LYPLA2P2, RP11-614F17.1, NT5CP2, E2F6P3, MAPRE1P1, KHDC1L, HSD3BP5, RPL32P26, BLNK, ATP8A2P2, ZNF736P3Y, RP11-487I5.4, RP11-234P3.4, RP11-678D18.1, RP11-463C14.1, FOXR1, IMMP1LP1, ASTE1, NT5CP1, NEIL1, RP11-397P13.7, RP11-237P21.1,
ATP5MFP1, ZNF16, FAM227B, BP-2171C21.6, RP11-346C16.1, ARSDP1, AC012513.4, RP11-903H12.5, RP11-175B9.2, RLIMP1, RP11-1060J15.3, SMPD4P1, C9orf43, AL049758.2, PLCZ1, TAS2R12P, RP11-548K12.2, SNX19P3, SNX19P2, RP11-43D4.2, NFE2L3P1, ARID5B, ENPP7P5, MRPS21P3, SLC48A1,
FCGR1CP, SMIM11, RP11-567M21.3, ATP1B4, RP11-325P15.1, RPL18AP7, VPS8, GLUD2, CAP2P1, RP11-147L13.7, OR7E102P, CD300LD, RP11-793H13.12, NDUFS5P3, PRXL2C, CARF, HECA, RP11-235E17.2, ZNF2, MUC20P1, CA5B, RP11-716A19.3, RP11-480I12.9, GIMAP2, ALOXE3,
NKTR, DPY19L2P4, SSBP2, AP3S2, PDE6C, RP3-352A20.1, SLC26A8, FNIP1, PPP6R3, CYP20A1, ZSCAN25, ZNF345, ELF2, ARMC12, MTND4P26, ABCG2, KRT8P41, FCGR1BP, PPIAP27, ZBTB40, ISCA1P2, RCSD1, SETD2, PRSS40A, AC144530.1,
RP11-624J6.2, OLA1P3, ZNF529, OR7E89P, ZNF662, LPAR6, IL23R, LDLRAD1, C3orf62, RP11-790J24.2, STAT2, FRRS1L, BTBD7, ZSCAN22, UBXN4, MTND4P10, ZNF841, TVP23C, TEX46, FTLP2, PBOV1, BCO2, CTB-47B8.4, RPL7P61, ZNF7,
RP11-32B5.2, SLC23A3, RGPD6, RSPH10B, PHB1P12, PLA2R1, RSPH10B2, AC156455.2, GIPC2, RP11-466F5.6, ZNF417, ADH5P3, RP11-46A10.8, HPX, ZNF785, IKZF2, ANKRD36, N4BP2L2, SF3A3P1, CENPCP1, ITGA2B, MARCHF6, DMBT1L1, ZNF783, JAK3,
ZFP14, PRAM1, SMPD3, PCDHGA8, NBPF15, RP13-39P12.2, AC133141.1, RRN3P1, PEX11A, CYP2B7P, ZNF681, TOR1AIP2, PTGR3, RAB3D, NOS2P3, CARD14, CSNK1A1, RNF217, RP11-561N12.1, GNRHR, TMEM105, MTPAP, LRRC37A2, CDH17, C1orf167,
PMCHL2, CRTAM, LUC7L3, STK4, ZNF557, AC093106.4, RP11-307A17.2, CPLANE1, SIGLEC6, ABC7-42404400C24.1, WDR97, MED23, C16orf82, SYTL4, ZNF549, RPL12P30, FAM117B, GRAMD4P7, ZMYND19P1, ARIH2OS, SLC14A2, RP5-961K14.2, EIF2S3, INPP5B, PLEKHA5,
TAS2R4, RTL10, FAM221A, CEACAM8, LGSN, VWA2, SETDB2, KIN, FAM47E, EEF1A1P25, ZNF516, C2orf81, CCDC57, GARRE1, ZNF140, RP11-241J12.3, ITCH, AEBP2, PGCKA1, P2RX7, STX17, DDX3Y, NR1I3, RPS6P2, CSTF1,
CLEC4C, ERO1A, CXCR6, FGF13, RP3-514P16.1, RHOQ, TASL, MORN3, SMYD4, HSPE1P10, CNP, SLC25A52, BDH1, TARBP1, THOC2, MKRN3, FCF1P2, AGO3, SAR1B, SLC25A51P3, NYAP2, RNASEL, RP11-153M7.1, EPS15P1, CIR1P2,
CFAP263, RP11-288E14.2, RP11-302B13.1, VPS36, AKR1D1, PHC3, SCML4, ZFX, HYAL4, CACUL1, GATAD1, WTAPP1, RPL5P17, PSG10P, MBD5, ZNF433, TRPM6, NADK2, WBP2NL, ZNF789, PDE6A, NKPD1, OGT, EEF1GP1, KAT6B,
CCDC62, PTPN7, ACER1, RAPGEF6, SLC39A5, LRRC49, KLRC1, KCNK3, EEF1A1P8, ZNF441, IFI16, DPYSL2, LYPD5, RP11-597K23.1, DOCK5, RPL31P41, TMEM53, LILRB1, CFAP97D1, RP11-310N16.1, DPP8, IRF2BP2, PLEKHS1, DMTF1, RBM6

Transcription factor: ZNF514 (zinc finger protein 514)
